Organism: Mus musculus
Source: miEAA, miRWalk GO mature

microRNAs (6):
mmu-miR-30e-5p mmu-miR-451a mmu-miR-17-5p mmu-miR-122-5p mmu-miR-223-3p mmu-miR-340-5p

microRNA set: GO0051151 negative regulation of smooth muscle cell differentiation
